Organism: Homo sapiens
Source: ChEA3 tissue library, muscle
Content: genes co-expressed with the factor in samples of this tissue

Co-expressed genes (300):
ARID1B, CREBBP, TNRC6C, GATAD2B, SPDYE16, RBM33, FAM193A, KMT2C, AFF1, BICRAL, KAT6B, ATXN7, INO80D, SETBP1, ASH1L, UBN2, KIAA1217, MRTFB, PER2, CLASP1, FOXN3, GPATCH8, NCOR1, LARP4B, SPEN,
CNOT4, LRRC37A2, HECTD4, RREB1, CARINH, NFIA, STAG3, SPDYE2, BRD10, MARF1, EP300, CEP68, KMT2D, EPC1, KIF1B, SETD2, TUT4, MAP4, KANSL1, OTUD4, ZC3H6, RFX7, NEB, RC3H1, USF3,
MARCHF6, ZXDC, ZBTB16, CH17-472G23.4, RALGAPA2, MLIP, NPIPB4, CECR2, CLIP1, FILIP1L, CXCR6, KMT2A, SMARCA2, HIVEP2, ZNF532, KAT6A, MSL2, ZBTB20, DMD, ATOSA, DDI2, MED13L, TAF1, CMYA5, RYR1,
SECISBP2, SPDYE6, GANC, SVIL, FHIP1A, LIMCH1, NPIPB5, HMCN2, NPIPB3, TTN, ATXN1, GPATCH2L, PER3, HSPBAP1, PCNT, SORBS1, VPS13D, RPRD2, OBSCN, PVRIG, MPV17L, ASXL2, MDM4, SMG1, SOX6,
TMEM131, DNHD1, USP54, GIGYF2, ANKRD12, TMCC1, USP31, CHD2, CDK5RAP2, DENND2C, MECP2, SNX27, AMOTL1, SSH2, LRCH3, ARHGEF7, FOXJ3, SPATA31G1, MDN1, FANCC, ABCA5, ELF2, ITIH6, SPDYE1, USP24,
MYPN, BMS1P1, POLR2J3, ZNF552, NCOA1, ZNF507, GTF2IP12, TNRC6A, LMTK2, TSPYL6, TACC2, AKAP9, BPTF, RP11-213G2.3, NUDT3, RALGAPA1, STAG3L5P, PCM1, RP11-274B21.1, PDE4DIP, TNRC6B, CIITA, EP400, CLMN, MLYCD,
QRSL1P3, ANKHD1, NRDE2, HELZ, AKAP6, MFSD1P1, SFSWAP, SPDYE5, RIF1, SPPL2A, TET2, ADCY2, AC013461.1, PPARGC1B, AP000347.2, HDAC4, RORA, SMG1P1, INSR, ZNF142, MED28, UBAP1L, NR2C2, HUWE1, PLEKHM3,
FRY, ALPK3, RP11-568K15.1, ROCK2, ELK4, MTMR3, SYNPO2, FAM184B, OTUD7B, HMBOX1, ZFPM2, N4BP2L2, AKAP13, CASTOR2, HIPK1, TP63, BCLAF3, PALMD, NHLRC2, BAZ2B, KALRN, POGZ, AF121897.4, KMT2E, RRN3P3,
SAMD4A, MAVS, SYNE2, CENATAC, ZZEF1, HOMER2, USP6, SIK3, TTBK2, ZNF236, CEP350, LCOR, C10orf71, BEST3, ZNF407, SLC16A10, PYGO1, XIRP2, RSKR, ZNF91, ARIH1, HERC2, NR3C2, TATDN2P3, CTD-2265D6.2,
ZCCHC2, ZNF652, PPP1R9A, ZNF592, SPTB, STAG3L2, RCOR3, RPL18P10, MTUS1, ZNF721, STAG3L3, GREB1L, ZNF814, DAPK2, ITGAD, NRAP, ZNF33A, RIPOR2, ZNF423, WIPF3, NCOA6, EPHB1, USP13, ZBTB44, GOLGA4,
MTND1P11, ATF7IP, RAB21, MASP2, THRB, LRRC37B, PPM1L, GTF2IRD2B, RNPC3, ZNF782, PDE7A, BTBD18, BCL6, KPNA4, COL4A3, ESR2, SYNE1, SLC12A6, SYNM, SYNRG, BACH2, DIP2C-AS1, TRMT44, SNRPGP4, CLK4,
WDR7, MYOM2, ARPP21, TTC23, HYCC2, TXLNB, EMSY, SCAPER, MYBPC1, TIMM23B, ARHGAP26, TENT5C, MBNL1, RAB11FIP1P1, ANK2, MED13, TULP4, MEF2C, EYA4, TMEM131L, VWA8, ATXN2, MUC20, UBR3, EEF2K

Transcription factor: PRDM2 (PR/SET domain 2)
